Disease: congenital hemolytic anemia
Species: Danio rerio
Database: Alliance of Genome Resources disease annotations
Description: Hemolytic anemia due to various intrinsic defects of the erythrocyte.
Identifier: DOID:589
Synonyms: ANEMIA, NEONATAL HEMOLYTIC, FATAL AND NEAR-FATAL; congenital hemolytic anaemia; congenital hemolytic anemias; FAMILIAL HEMOLYTIC ANEMIA; hereditary hemolytic anaemia; Hereditary Hemolytic Anemia
Parent terms: is a physical disorder; is a hemolytic anemia
Child terms with annotated genes: overhydrated hereditary stomatocytosis (1); dehydrated hereditary stomatocytosis (3); X-linked congenital hemolytic anemia (1); hereditary spherocytosis (18); congenital dyserythropoietic anemia (10); hereditary elliptocytosis (6); hemoglobinopathy (113); congenital nonspherocytic hemolytic anemia (20); glucosephosphate dehydrogenase deficiency (7)
Evidence codes: IEA electronic annotation

Associated genes (7):
- gpia (glucose-6-phosphate isomerase a): implicated via orthology, IEA based on GPI (Hsa)
- gpib (glucose-6-phosphate isomerase b): implicated via orthology, IEA based on GPI (Hsa)
- gsr (glutathione-disulfide reductase): marker via orthology, IEA based on GSR (Hsa)
- hbba2 (hemoglobin, beta adult 2): implicated via orthology, IEA based on HBB (Hsa)
- rhd (Rh blood group, D antigen): implicated via orthology, IEA based on RHCE (Hsa)
- slc4a1a (solute carrier family 4 member 1a (Diego blood group)): implicated via orthology, IEA based on SLC4A1 (Hsa)
- slc4a1b (solute carrier family 4 member 1b (Diego blood group)): implicated via orthology, IEA based on SLC4A1 (Hsa)

Further genes annotated to more specific terms (151):
add2, ak1, alad, ammecr1, ank1a, ank1b, apoba, apobb.1, apobb.2, apoea, apoeb, atp11c, atrx, ba1l, bcl11aa, bcl11ab, bfb, c3a.1, c3a.2, c3a.3, c3a.4, c3a.6, c3b.1, c3b.2, cd36,
cd40lg, cdan1, cdin1, cfb, cfbl, col1a1a, col1a1b, cttn, cyb5a, cyb5r1, cyb5r2, cyb5r3, cyp2y3, diaph3, epb41a, epb41b, ephb4a, ephb4b, f2, f3a, f3b, g6pd, gata1a, gata1b, gch1,
gch2, gclc, gh1, gpx1a, gpx1b, gss, gstm.1, gstm.2, gstt1a, gstt1b, hamp, hbaa1, hbaa2, hbae1.1, hbae4, hbba1, hbba1.2, hbbe1.1, hbbe1.2, hbbe1.3, hbbe2, hbbe3, hbl1, hbl2, hbl4,
hbs1l, hk1, hmbsa, hmbsb, hmox1a, hmox1b, hp, ifng1, ifng1r, igfbp3, il10, il1b, il6, ins, insb, kcnn4, kif23, klf1, lbr, lpin2, man2a1, mbl2, mdfic, mhc1uba, mhc1uma,
mhc1zba, mhc1zca, mhc1zda, mhc1zea, mhc1zfa, mhc1zja, mhc2d8.45b1, mhc2dab, mhc2dbb, mhc2dcb, mhc2dgb, mthfr, nppb, nt5c3a, pecam1a, pecam1b, pgfa, pgfb, piezo1, pklr, pon1, ppp1r15a, racgap1, rhag, sec23a,
sec23b, si:dkey-11f4.7, si:zfos-411a11.2, slc4a10a, slc4a10b, slc4a11, slc4a2a, slc4a2b, slc4a3, slc4a4a, slc4a4b, slc4a5a, slc4a5b, slc4a7, smtla, smtlb, sptb, tert, tgfb1a, tgfb1b, tnfa, tnfb, tpi1a, tpi1b, vegfaa,
vegfab
